Myc-Max complex
Danio rerio, Gene Ontology annotations

A transcription factor complex that consists of a heterodimer of the bHLH-ZIP proteins Myc and Max.

Identifier: GO:0071943
Parent terms: is a RNA polymerase II transcription regulator complex
Aspect: cellular component
Evidence codes: IBA biological aspect of ancestor

Genes annotated directly (2):
- mycb (MYC proto-oncogene, bHLH transcription factor b): part of, IBA
- myca (MYC proto-oncogene, bHLH transcription factor a): part of, IBA
